Organism: Homo sapiens
Source: Human Phenotype Ontology gene annotations

Genes with this phenotype in their diseases (29):
- PROK2 (prokineticin 2): Normosmic congenital hypogonadotropic hypogonadism (ORPHA:432, very frequent)
- ZMPSTE24 (zinc metallopeptidase STE24): Hutchinson-Gilford progeria syndrome (ORPHA:740, frequent)
- HS6ST1 (heparan sulfate 6-O-sulfotransferase 1): Normosmic congenital hypogonadotropic hypogonadism (ORPHA:432, very frequent)
- CHD7 (chromodomain helicase DNA binding protein 7): Normosmic congenital hypogonadotropic hypogonadism (ORPHA:432, very frequent)
- EMX2 (empty spiracles homeobox 2): Normosmic congenital hypogonadotropic hypogonadism (ORPHA:432, very frequent)
- KISS1R (KISS1 receptor): Normosmic congenital hypogonadotropic hypogonadism (ORPHA:432, very frequent)
- DUSP6 (dual specificity phosphatase 6): Normosmic congenital hypogonadotropic hypogonadism (ORPHA:432, very frequent)
- ATM (ATM serine/threonine kinase): ataxia telangiectasia (OMIM:208900)
- SPRY4 (sprouty RTK signaling antagonist 4): Normosmic congenital hypogonadotropic hypogonadism (ORPHA:432, very frequent)
- PROKR2 (prokineticin receptor 2): Normosmic congenital hypogonadotropic hypogonadism (ORPHA:432, very frequent)
- TAC3 (tachykinin precursor 3): Normosmic congenital hypogonadotropic hypogonadism (ORPHA:432, very frequent)
- PRLR (prolactin receptor): Familial hyperprolactinemia (ORPHA:397685, occasional)
- NHLH2 (nescient helix-loop-helix 2): Normosmic congenital hypogonadotropic hypogonadism (ORPHA:432, very frequent)
- BMP4 (bone morphogenetic protein 4): microphthalmia with brain and digit anomalies (OMIM:607932)
- FGFR1 (fibroblast growth factor receptor 1): Normosmic congenital hypogonadotropic hypogonadism (ORPHA:432, very frequent)
- TACR3 (tachykinin receptor 3): Normosmic congenital hypogonadotropic hypogonadism (ORPHA:432, very frequent)
- WDR11 (WD repeat domain 11): Normosmic congenital hypogonadotropic hypogonadism (ORPHA:432, very frequent)
- GNRHR (gonadotropin releasing hormone receptor): Normosmic congenital hypogonadotropic hypogonadism (ORPHA:432, very frequent)
- FGF8 (fibroblast growth factor 8): Normosmic congenital hypogonadotropic hypogonadism (ORPHA:432, very frequent)
- LMNA (lamin A/C): Hutchinson-Gilford progeria syndrome (ORPHA:740, frequent)
- FSHB (follicle stimulating hormone subunit beta): Isolated follicle stimulating hormone deficiency (ORPHA:52901, obligate)
- AIP (AHR interacting HSP90 co-chaperone): Prolactinoma (ORPHA:2965, very frequent)
- AIRE (autoimmune regulator): autoimmune polyendocrine syndrome type 1 (OMIM:240300)
- NSMF (NMDA receptor synaptonuclear signaling and neuronal migration factor): Normosmic congenital hypogonadotropic hypogonadism (ORPHA:432, very frequent)
- FGF17 (fibroblast growth factor 17): Normosmic congenital hypogonadotropic hypogonadism (ORPHA:432, very frequent)
- KISS1 (KiSS-1 metastasis suppressor): Normosmic congenital hypogonadotropic hypogonadism (ORPHA:432, very frequent)
- GNRH1 (gonadotropin releasing hormone 1): Normosmic congenital hypogonadotropic hypogonadism (ORPHA:432, very frequent)
- CDH23 (cadherin related 23): TSH-secreting pituitary adenoma (ORPHA:91347, frequent); Prolactinoma (ORPHA:2965, very frequent)
- MEN1 (menin 1): Prolactinoma (ORPHA:2965, very frequent)

Phenotype: Female hypogonadism
Decreased functionality of the female gonads, i.e., of the ovary.
Identifier: HP:0000134
Synonyms: Hypogonadism, female
Parent terms: is a Hypogonadism; is a Abnormal ovarian physiology
